Organism: Homo sapiens
Source: Harmonizome dataset GWASdb SNP-Phenotype Associations
Set type: phenotype
Association: gene-phenotype associations by manual GWAS curation
Measurement: genetic association by data aggregation from genome-wide association and other genetic association studies

Genes (233):
CDK10, DLG2, BARD1, TERT, EGR2, CASC15, MGMT, CDKN2B-AS1, LMO1, MYH7B, PIGU, CDKN2B, TYR, SLC25A24, RTEL1, FTO, TCN2, NCOA6, HACE1, PHLDB1, SPATA33, DEF8, BPIFA3, AFG3L1P, FLACC1,
NHS, ARHGEF10, LRP1B, PPA2, PLA2G6, PARD3B, STK4, HSD17B12, MX2, ATM, CASP8, KIF26B, MTAP, DGKI, GRM4, SHANK2, LIN28B, HERC2, CLPTM1L, SMYD3, SLC24A3, SLC35A3, DBNDD1, EGFR, CDK5RAP1,
PARP1, CIROZ, PCSK9, DBT, PHF20, SLC45A2, ANKRD11, RSRC1, TRAF5, ADAMTS6, CPZ, XPO4, DDX4, ACOT11, SSBP2, ADAMTS17, IKZF1, ZNF276, DPEP1, FANCA, ANXA9, PLA2G4A, MIR205HG, DDX1, CALCOCO2,
IL31RA, KAZN, DNAH7, LRRC69, CSMD1, TIAM1, CPNE7, ABCA12, APBA2, USP10, KAT2B, TASOR2, LINC00189, DCC, RALY, SVBP, ABCC1, FARP1, RLF, CACNA1C, MORC3, OGFRL1, FRMD8, PRMT8, COTL1,
PCSK6, IQSEC3, ITPR2, TCF7L2, STIM2, PLD5, DOCK8, SLC39A10, MAN1B1, SAFB2, SHROOM3, LOC146513, SOX6, ZMYND15, TTYH1, SLC71A1, LOC100507195, DRD1, RPS7P5, TRMT13, SPHKAP, BTNL2, JARID2, NTN1, ALKBH6,
TOX2, PEX14, SASS6, DOCK1, RPRD2, CLIP3, NXPH1, SRGAP1, SKIC2, NR5A2, PNLIP, DNAH9, SCARB1, SLC22A4, PTPRG, ZFAT, ELMO1, E2F1, PTPRO, GLCCI1, PAQR5, GPA33, ERO1A, ITPR3, ADARB2,
AIFM2, SP100, ATF6, TNFRSF19, GRM7, NRSN1, NKAIN3, UGT1A10, GTSF1, RNF168, IRF4, FAM13A, DPH6, TOX, FOXP1, MRPL23, SH3YL1, OR2M7, ABCC13, SLC67A1-AS, MAMDC2, LOC285768, LEPR, DDAH1, SDK1,
KCTD10, MED13L, KCNK10, KIF16B, HDAC4, MMAB, PCDH15, ANKAR, SLC38A9, UBE3B, ARHGAP26, PRKN, GNAI1, NUDT3, PITPNM3, KCNK2, DOCK5, CDH23, LST1, TTLL6, TMEM222, CEP128, SFTA3, DAB1, PKHD1,
PMS1, VWA3B, DLGAP1, ALDH9A1, GABRB1, AADACL3, SRBD1, PLSCR3, ARID1A, INSC, MSRA, EXT1, SPP2, LOXHD1, MARCHF1, CLEC4M, MTHFR, SLIT3, MVK, MROH2A, RAI1, CREB5, MTUS1, ADGRB3, SASH1,
KIFC3, ONECUT2, ZC3H3, KCNMA1, MTSS1, GPR149, TRAPPC9, RAD50

Set: neoplasm by histology
Neoplasm categorized according to type of histological abnormality. (Human Phenotype Ontology, HP_0011792)
Link: http://jjwanglab.org/gwasdb/gwasdb2/gwasdb2/go_trait/HP:0011792
